# Atp5g1

Organism: Mus musculus
Source: miEAA, NPInter mature

microRNAs (14):
mmu-miR-497a-5p, mmu-miR-322-3p, mmu-miR-6342, mmu-miR-195b, mmu-miR-1907, mmu-miR-6240, mmu-miR-195a-5p, mmu-miR-15b-3p, mmu-miR-6353, mmu-miR-214-3p, mmu-miR-16-1-3p, mmu-miR-15a-3p, mmu-miR-761, mmu-miR-6419
